Organism: Homo sapiens
Source: Probes & Drugs

Targets (4):
- GSK3A (glycogen synthase kinase 3 alpha): biochemical pActivity 5.3
- MGLL (monoglyceride lipase): covalent; biochemical pActivity 4.61
- GSK3B (glycogen synthase kinase 3 beta): biochemical pActivity 5.3
- FAAH (fatty acid amide hydrolase): covalent

Compound: N-Methylmaleimide
